M16.111
Homo sapiens, BloodGen3 blood transcription modules

Module aggregate: A5
Method: co-expression across 16 blood transcriptome conditions

Genes (15):
- AKAP1 (A-kinase anchoring protein 1)
- ATP1B1 (ATPase Na+/K+ transporting subunit beta 1)
- CEP290 (centrosomal protein 290)
- DPH6 (diphthamine biosynthesis 6)
- EID2B (EP300 interacting inhibitor of differentiation 2B)
- LOC441408
- PCBD1 (pterin-4 alpha-carbinolamine dehydratase 1)
- PITPNC1 (phosphatidylinositol transfer protein cytoplasmic 1)
- QPCT (glutaminyl-peptide cyclotransferase)
- RAD1 (RAD1 checkpoint DNA exonuclease)
- RBFA (ribosome binding factor A)
- TMSB4Y (thymosin beta 4 Y-linked)
- TNFRSF21 (TNF receptor superfamily member 21)
- UTP15 (UTP15 small subunit processome component)
- ZP3 (zona pellucida glycoprotein 3)
